microRNA set: Insig1
Species: Mus musculus
Database: miEAA, miRTarBase mature

microRNAs (3):
- mmu-miR-29a-3p
- mmu-miR-29b-3p
- mmu-miR-29c-3p
